Organism: Mus musculus
Source: miEAA, GO Annotations indirect mature

microRNAs (6):
- mmu-miR-10a-5p
- mmu-miR-10b-5p
- mmu-miR-1b-3p
- mmu-miR-339-5p
- mmu-miR-3961
- mmu-miR-706

microRNA set: 5'-3' DNA exonuclease activity (GO:0035312)
